# PGD

Organism: Homo sapiens
Source: miEAA, miRTarBase mature

microRNAs (20):
hsa-miR-15a-5p hsa-miR-3664-3p hsa-miR-548g-3p hsa-miR-484 hsa-miR-4768-3p hsa-miR-548av-3p hsa-miR-1-3p hsa-miR-6740-3p hsa-miR-4433a-3p hsa-miR-16-5p hsa-miR-206 hsa-miR-15b-5p hsa-miR-6867-5p hsa-miR-892a hsa-miR-195-5p hsa-miR-4711-3p hsa-miR-670-3p hsa-miR-339-5p hsa-let-7e-5p hsa-miR-181a-5p
